# NONHSAG039640

Organism: Homo sapiens
Source: miEAA, NPInter mature

microRNAs (6):
hsa-miR-135b-5p hsa-miR-876-5p hsa-miR-100-5p hsa-miR-93-3p hsa-miR-3167 hsa-miR-375-3p
